Organism: Homo sapiens
Source: ChEA3 tissue library, upper GI
Content: genes co-expressed with the factor in samples of this tissue

Co-expressed genes (300):
ARHGEF26, THUMPD1, DNMT3A, CTD-2213F21.1, ZNF70, RP11-638L3.4, RLBP1, DNM1P34, ARMC12, RPL9P18, WIPF3, PCDHB1, SLC60A2P1, SLC13A5, CACNA1A, GCNT4, SLITRK2, PRRG3, CADPS, ST13P21, PLCE1, ZNF26, TMEM106B, MIXL1, SHOX,
ZNF268, TPH1, RIC8B, RP11-229P13.2, PLA2G4C, AC006509.7, ZNF397, SLC3A1, ZNF414, RP5-994D16.11, SYT14, SCYL3, OSBPL6, NTNG1, APOOL, RPS3AP42, OR7E104P, TMEM132C, PPM1N, PCDHGA10, SLX4IP, MYOG, GTF2IP13, TRABD2A, FADS3,
SINHCAFP3, CDIN1, SLC2A4, PPARA, RP11-93O17.2, BICC1, TTC39C, PLEKHA3, GSTM3, PLD5, PGBD4, GPM6A, ZNF557, SIX3, ARID3A, ZNHIT1, SDC3, NR6A1, DCD, NUDT6, CA14, RP11-628J14.1, TRIM41, SCIN, BACH2,
CWF19L2, OR9Q1, BOLA2B, SLC30A7, IREB2, RILPL1, PCNX2, SPATA17, PARD6B, ARID5B, RP11-179A10.2, ME2, GIGYF1, MSR1, GBP1P1, LCMT2, ZBTB20, GABBR2, RPS2P4, SPATA4, CCNI2, CARD8, LMOD3, HMGN1P14, RP11-484L7.1,
RP11-617J18.1, PPP1R2P4, TNFRSF13C, REX1BD, PRDM5, SENP5, RIC3, TTC19, SULT1A1, CRB1, CTD-2299E8.1, BMPR1B, CDH19, ZNF100, SRGAP1, GRIN2A, FOXP1, ZNF688, ZNF280B, MIA2, PRCP, RP11-154D6.2, NABP1, MIX23, EYA1,
TFDP2, EFR3B, MLLT3, RTP4, RP11-290O12.1, RDH11, ERBB3, ADAMTS16, UBXN6, ZNF426, RIT1, FGF8, NPM1P40, BAP1, RP11-325O24.5, CHMP3, RNASEH2B, ATAD3C, CNTLN, CTD-2062F14.2, MMAB, ADAM17, ZNF302, USP8, PTPDC1,
C9, AC109486.1, L2HGDH, KLLN, RP11-56B16.2, SLC25A48, MOGAT3, RBM22P2, FAM107A, WDR43, GPR83, KLHL34, COX7B, RP11-354K4.1, SRSF6, HNRNPA1P54, ZC3H11D, GDPGP1, ZNF83, DLX1, CNNM2, CPEB1, HEPACAM, AC000367.1, MIMS1,
RAD51C, HS3ST1, CAMK2B, C16orf54, TTC28, MAFF, AC008810.1, AL135745.1, YIPF4, AVL9, RP11-217O12.1, PTN, BTN3A2, GJD2, KCNJ3, PLA2R1, LRTM1, RP11-24B13.2, RP11-38O23.4, PTGIR, INTU, ANKRD1, FAM124A, ARHGAP15, BCDIN3D,
RP11-228M15.1, PTCH1, ZNF7, RPSAP48, CICP27, CDH6, UBE2W, CHST5, PTEN, GMFB, SENP7, SRGAP2B, ASB8, RP11-113I24.1, SOX11, FGF12, PXDN, MYCN, CNOT7, TIMM50, RAD54L2, SCAND2P, HS3ST3B1, ESRRB, RPGRIP1,
SENP2, KAT7, RP11-694O4.1, NEGR1, NCMAP, MTHFD2P1, BRWD1, ADH6, LYRM1, MTO1, TRIM38, HMGN1P10, DPPA4, SSBP2, EMX2, SPG7, ZNF528, RP5-928E24.4, SCLY, RP11-382A20.3, TMEM144, HTATSF1P1, DPP6, RP11-480O10.2, FBXL18,
USF1, PDGFA, NKX3-1, MACC1, GPM6B, TRPC4, GPR137C, ZNF506, DPY19L3, ZNF121, LCK, CHST12, PRRT2, UGT2B11, SCD5, RP13-93L13.2, PCDHA5, SEZ6, DCUN1D3, KIAA1210, MCOLN1, RBL1, ASAP1, NMD3, CNKSR2,
TNRC6B, TTC39B, PLAGL1, MPZ, AC027612.3, NCALD, ETFBKMT, RP11-428P16.3, TCF4, RYR3, ST3GAL2, CD47, CMTM2, BTBD9, BTBD7P1, CMB9-22P13.1, FAM228B, SLITRK4, CPB1, PRADC1, RPL3P4, TERF1P4, INPP5F, DSEL, GPR85

Transcription factor: HIF3A (hypoxia inducible factor 3 subunit alpha)
